Organism: Schizosaccharomyces pombe
Source: PomBase single-locus phenotype annotations

Genes whose perturbation gives this phenotype (3):
- rad50 (DNA repair protein Rad50): rad50delta (deletion, gel electrophoresis) PMID:18615848
- rad51 (RecA family recombinase RAD51): rad51delta (deletion, gel electrophoresis) PMID:18615848
- pku80 (Ku domain protein Pku80): pku80delta (deletion, gel electrophoresis) PMID:18615848

Further genes annotated to more specific terms (223):
abc4, acp2, afg1, alm1, alp31, apc14, arg6, arg7, arp1, atp11, atp14, azr1, blt1, bmc1, bqt1, cay1, cce1, ccq1, ccr1, cdc1, cdc17, cdc20, cdc27, cdc6, cho2,
cka1, ckb2, cld1, clg1, clr4, clr6, coy1, crb2, csi2, csn5, ctr1, cul3, dbl2, dna2, dop1, dsc3, ecm29, est1, exo1, fah2, ftp105, fzr2, gad8, gcn20, gid8,
glm1, gpd2, gpx1, gud1, hip1, hmo1, hob1, hrk1, hta1, hus1, irs4, iws1, ker1, lsk1, mak3, mcl1, mcp1, met11, meu17, meu23, mit1, mix17, mlo3, mni1, mok13,
mpc1, mpn1, mre11, mss51, mtg1, mtl1, mug68, naa35, nbs1, nup132, nup60, nup61, nxt3, opa3, pef1, pfh1, pfl8, pho1, pho7, pku70, pli1, pmt3, pob3, pof3, pof5,
pof8, pol1, pot1, poz1, ppk6, ppk8, ppm1, ppr8, pst2, ptf2, pus4, rad1, rad13, rad17, rad2, rad26, rad3, rad9, raf2, rap1, rdl1, rds1, rev3, rgf2, rho4,
rif1, rnf170, rpl2001, rpl2701, rpl3001, rpl901, rps1701, rps1702, rps2201, rqh1, rrp14, rsa1, rtf2, rtt109, ryh1, sck2, sde2, set1, sfr1, sgo1, slm1, slm9, slx1, snf5, spc2,
SPOM_SPAC1399.02, SPOM_SPAC15E1.02C, SPOM_SPAC1687.07, SPOM_SPAC17A2.10C, SPOM_SPAC1805.14, SPOM_SPAC1952.06C, SPOM_SPAC22E12.18, SPOM_SPAC23C4.09C, SPOM_SPAC24H6.08, SPOM_SPAC29B12.11C, SPOM_SPAC3C7.04, SPOM_SPAC3F10.16C, SPOM_SPAC4G8.04, SPOM_SPAC5H10.07, SPOM_SPAC6F6.13C, SPOM_SPAC9.02C, SPOM_SPAC926.06C, SPOM_SPAPB24D3.03, SPOM_SPAPB24D3.08C, SPOM_SPBC1271.05C, SPOM_SPBC146.02, SPOM_SPBC14F5.10C, SPOM_SPBC18H10.05, SPOM_SPBC2A9.03, SPOM_SPBC365.16,
SPOM_SPBC887.17, SPOM_SPCC18.17C, SPOM_SPCC417.11C, SPOM_SPCC622.14, SPOM_SPCC63.06, SPOM_SPCC736.02, SPOM_SPCC757.02C, spp1, spp2, ssb1, ssb3, ssu72, ste20, stm1, stn1, swc3, swd1, swd22, swi1, swi3, taz1, tbf1, tel1, tel2, ter1,
tif310, tlg2, tls1, tmf1, tom70, top1, tor1, tpz1, trm141, trt1, trx2, tyw3, ubp8, ulp1, ulp2, ura1, vip1, vps8, wtf21, yox1, ypa2, ypt4, zfs1

Phenotype: abnormal telomere morphology during vegetative growth
A physical cellular phenotype observed in the vegetative growth phase of the life cycle in which the size, shape, or structure of the telomere is abnormal.
Identifier: FYPO:0002254
Parent terms: is a abnormal subcellular component during vegetative growth; is a abnormal telomere morphology
Child terms with annotated genes: increased telomeric 3' overhang length during vegetative growth (4); abnormal telomere length during vegetative growth (226)
